# cell migration involved in heart formation

Organism: Danio rerio
Source: FishEnrichr library Phenotype GeneRIF
Set type: genes linked to the term through PubMed papers that mention both

Genes (9):
- snai1b (snail family zinc finger 1b)
- itga5 (integrin subunit alpha 5)
- hmmr (hyaluronan mediated motility receptor)
- lrrk2 (leucine-rich repeat kinase 2)
- fn1a (fibronectin 1a)
- npas4a (neuronal PAS domain protein 4a)
- npas4b (neuronal PAS domain protein 4b)
- klf2a (KLF transcription factor 2a)
- etsrp (ETS1-related protein)
